Relations of Homo sapiens PGLYRP2 in MSigDB transcription factor motif sets, through Pathway Commons

PGLYRP2 has its expression controlled by ESR1.